Curated Gene Ontology annotations of one organism
Evidence codes: ISS sequence or structural similarity

alcohol dehydrogenase (NAD+) activity (molecular function, GO:0004022)
- notN (Alcohol dehydrogenase notN): enables, ISS

Organism: Aspergillus sp. MF297-2
